Organism: Homo sapiens
Source: DSigDB
Evidence: ChEMBL activity

Targets (1):
- SRC (SRC proto-oncogene, non-receptor tyrosine kinase)

Compound: CHEMBL230686
